Organism: Homo sapiens
Source: Harmonizome dataset GWASdb SNP-Phenotype Associations
Set type: phenotype
Association: gene-phenotype associations by manual GWAS curation
Measurement: genetic association by data aggregation from genome-wide association and other genetic association studies

Genes (2):
MORC4 CLDN2

Gene list: pancreatitis
Inflammation of the pancreas.. INFLAMMATION of the PANCREAS. Pancreatitis is classified as acute unless there are computed tomographic or endoscopic retrograde cholangiopancreatographic findings of CHRONIC PANCREATITIS (International Symposium on Acute Pancreatitis, Atlanta, 1992). The two most common forms of acute pancreatitis are ALCOHOLIC PANCREATITIS and gallstone pancreatitis. (Experimental Factor Ontology, EFO_0000278)
Link: http://jjwanglab.org/gwasdb/gwasdb2/gwasdb2/go_trait/HP:0001733
